Interactions of Rev with host cellular proteins
Homo sapiens, Harmonizome dataset Reactome Pathways 2024

Link: https://reactome.org/PathwayBrowser/#/R-HSA-177243
Set type: pathway
Association: protein-pathway associations from curated pathways
Measurement: association by literature curation

Genes (37):
- AAAS (aladin WD repeat nucleoporin)
- KPNB1 (karyopherin subunit beta 1)
- NDC1 (NDC1 transmembrane nucleoporin)
- NPM1 (nucleophosmin 1)
- NUP107 (nucleoporin 107)
- NUP133 (nucleoporin 133)
- NUP153 (nucleoporin 153)
- NUP155 (nucleoporin 155)
- NUP160 (nucleoporin 160)
- NUP188 (nucleoporin 188)
- NUP205 (nucleoporin 205)
- NUP210 (nucleoporin 210)
- NUP214 (nucleoporin 214)
- NUP35 (nucleoporin 35)
- NUP37 (nucleoporin 37)
- NUP42 (nucleoporin 42)
- NUP43 (nucleoporin 43)
- NUP50 (nucleoporin 50)
- NUP54 (nucleoporin 54)
- NUP58 (nucleoporin 58)
- NUP62 (nucleoporin 62)
- NUP85 (nucleoporin 85)
- NUP88 (nucleoporin 88)
- NUP93 (nucleoporin 93)
- NUP98 (nucleoporin 98 and 96 precursor)
- POM121 (POM121 transmembrane nucleoporin)
- POM121C (POM121 transmembrane nucleoporin C)
- RAE1 (ribonucleic acid export 1)
- RAN (RAN, member RAS oncogene family)
- RANBP1 (RAN binding protein 1)
- RANBP2 (RAN binding protein 2)
- RANGAP1 (Ran GTPase activating protein 1)
- RCC1 (regulator of chromosome condensation 1)
- SEC13 (SEC13 homolog, nuclear pore and COPII component)
- SEH1L (SEH1 like nucleoporin)
- TPR (translocated promoter region, nuclear basket protein)
- XPO1 (exportin 1)
